# urate metabolic process

Organism: Danio rerio
Source: Gene Ontology annotations
Aspect: biological process
Evidence codes: IMP mutant phenotype

The chemical reactions and pathways involving urate, the anion of uric acid, 2,6,8-trioxypurine, the end product of purine metabolism in certain mammals and the main excretory product in uricotelic animals.

Genes annotated directly (1):
- uox (urate oxidase): acts upstream of or within, IMP PMID:36553446

Further genes annotated to more specific terms (3):
ugl uraha urad

Identifier: GO:0046415
Synonyms: urate metabolism
Parent terms: is a small molecule metabolic process; is a purine-containing compound metabolic process
Child terms with annotated genes: urate catabolic process (4)
